Organism: Homo sapiens
Source: miEAA, NPInter mature

microRNAs (153):
hsa-miR-100-3p, hsa-miR-103a-2-5p, hsa-miR-107, hsa-miR-1178-3p, hsa-miR-1184, hsa-miR-1193, hsa-miR-1205, hsa-miR-1228-3p, hsa-miR-1229-3p, hsa-miR-1236-3p, hsa-miR-1251-5p, hsa-miR-1281, hsa-miR-1282, hsa-miR-1283, hsa-miR-1297, hsa-miR-1301-3p, hsa-miR-1305, hsa-miR-130a-3p, hsa-miR-130b-3p, hsa-miR-1321, hsa-miR-136-3p, hsa-miR-137-3p, hsa-miR-138-2-3p, hsa-miR-141-3p, hsa-miR-142-3p,
hsa-miR-148a-3p, hsa-miR-148b-3p, hsa-miR-152-3p, hsa-miR-153-3p, hsa-miR-15a-3p, hsa-miR-15b-3p, hsa-miR-16-1-3p, hsa-miR-17-3p, hsa-miR-1825, hsa-miR-1912-3p, hsa-miR-195-3p, hsa-miR-196a-3p, hsa-miR-196b-3p, hsa-miR-1976, hsa-miR-199a-3p, hsa-miR-199b-3p, hsa-miR-19a-3p, hsa-miR-19b-1-5p, hsa-miR-19b-2-5p, hsa-miR-200c-3p, hsa-miR-203a-3p, hsa-miR-205-3p, hsa-miR-2052, hsa-miR-20a-3p, hsa-miR-20b-3p,
hsa-miR-2115-3p, hsa-miR-222-3p, hsa-miR-223-3p, hsa-miR-26a-2-3p, hsa-miR-26b-3p, hsa-miR-27a-3p, hsa-miR-27b-3p, hsa-miR-2861, hsa-miR-296-3p, hsa-miR-301a-3p, hsa-miR-301b-3p, hsa-miR-302c-3p, hsa-miR-3065-3p, hsa-miR-30a-3p, hsa-miR-30b-3p, hsa-miR-30c-1-3p, hsa-miR-30c-2-3p, hsa-miR-30d-3p, hsa-miR-30e-3p, hsa-miR-3119, hsa-miR-3120-3p, hsa-miR-3123, hsa-miR-3125, hsa-miR-3130-3p, hsa-miR-3134,
hsa-miR-3140-3p, hsa-miR-3154, hsa-miR-3157-5p, hsa-miR-3162-5p, hsa-miR-3163, hsa-miR-3167, hsa-miR-3173-3p, hsa-miR-3175, hsa-miR-323a-3p, hsa-miR-330-3p, hsa-miR-338-3p, hsa-miR-33a-3p, hsa-miR-33b-3p, hsa-miR-34b-3p, hsa-miR-377-3p, hsa-miR-380-3p, hsa-miR-424-3p, hsa-miR-4266, hsa-miR-4270, hsa-miR-4284, hsa-miR-4295, hsa-miR-4303, hsa-miR-4307, hsa-miR-431-3p, hsa-miR-432-3p,
hsa-miR-4325, hsa-miR-4465, hsa-miR-448, hsa-miR-449c-3p, hsa-miR-454-3p, hsa-miR-488-3p, hsa-miR-493-3p, hsa-miR-495-3p, hsa-miR-497-3p, hsa-miR-498-5p, hsa-miR-509-3-5p, hsa-miR-509-3p, hsa-miR-511-5p, hsa-miR-512-3p, hsa-miR-513a-3p, hsa-miR-517b-3p, hsa-miR-519a-3p, hsa-miR-519b-3p, hsa-miR-519c-3p, hsa-miR-520f-3p, hsa-miR-544a, hsa-miR-545-3p, hsa-miR-548a-5p, hsa-miR-548b-3p, hsa-miR-548c-3p,
hsa-miR-548d-3p, hsa-miR-548p, hsa-miR-548w, hsa-miR-548x-3p, hsa-miR-550a-3p, hsa-miR-559, hsa-miR-563, hsa-miR-575, hsa-miR-580-3p, hsa-miR-586, hsa-miR-587, hsa-miR-590-3p, hsa-miR-615-3p, hsa-miR-621, hsa-miR-626, hsa-miR-628-3p, hsa-miR-634, hsa-miR-643, hsa-miR-653-5p, hsa-miR-657, hsa-miR-7-1-3p, hsa-miR-7-2-3p, hsa-miR-766-3p, hsa-miR-876-3p, hsa-miR-885-3p,
hsa-miR-93-3p, hsa-miR-96-3p, hsa-miR-99b-3p

microRNA set: FAM98A
